Organism: Homo sapiens
Source: miEAA, miRPathDB GO Molecular function mature

microRNAs (15):
- hsa-miR-101-3p
- hsa-miR-128-1-5p
- hsa-miR-138-5p
- hsa-miR-203a-3p
- hsa-miR-210-3p
- hsa-miR-22-3p
- hsa-miR-223-3p
- hsa-miR-2277-5p
- hsa-miR-27a-3p
- hsa-miR-29b-3p
- hsa-miR-3117-3p
- hsa-miR-33b-5p
- hsa-miR-429
- hsa-miR-494-3p
- hsa-miR-96-5p

microRNA set: E-box binding
